Organism: Macaca mulatta
Source: Gene Ontology annotations
Aspect: molecular function
Evidence codes: IBA biological aspect of ancestor; IEA electronic annotation

Genes annotated directly (4):
- DYNC1I1: enables, IBA; IEA
- DYNC2I1: enables, IBA; IEA
- HOOK3 (hook microtubule tethering protein 3): enables, IEA
- DYNC2I2: enables, IBA; IEA

Genes annotated directly: enables, IBA (5):
- DNAI3
- DNAI1
- DNAI4
- DYNC1I2
- DNAI2

GO term: dynein light chain binding
Binding to a light chain of the dynein complex.
Identifier: GO:0045503
Parent terms: is a protein binding
